Organism: Danio rerio
Source: ZFIN single-gene phenotypes, by affected structure or process
Aspect: biological process

Genes whose perturbation gives this phenotype (2):
- npc1 (Niemann-Pick disease, type C1): (disrupted) WT + MO1-npc1 ZDB-PUB-170214-198
- abcd1 (ATP binding cassette subfamily D member 1): (disrupted) WT + MO1-abcd1 ZDB-PUB-170214-198

Phenotype: intracellular cholesterol transport
The directed movement of cholesterol, cholest-5-en-3-beta-ol, within cells.
Identifier: GO:0032367
Parent terms: is a cholesterol transport; is a intracellular sterol transport
